Organism: Homo sapiens
Source: Human Phenotype Ontology gene annotations

Genes with this phenotype in their diseases (1):
- PIGA (phosphatidylinositol glycan anchor biosynthesis class A): multiple congenital anomalies-hypotonia-seizures syndrome 2 (OMIM:300868, 1/1)

Phenotype: Starry sky appearance on hepatic sonography
An abnormal echotexture visible in liver ultrasound manifesting as a diffuse hyperechoic liver echotexture with multiple, small hypoechoic lesions. The appearance is said to resemble a starry sky (multiple white spots on a dark background).
Identifier: HP:0031145
Parent terms: is a Abnormal liver sonography
